CITED2 (Cbp/p300 interacting transactivator with ED-rich tail 2)
Homo sapiens, TFLink, small-scale evidence

Targets (2):
- MMP13 (matrix metallopeptidase 13): inferred by curator [TRRUST]; PMID 12960175, 29087512
- MMP1 (matrix metallopeptidase 1): inferred by curator [TRRUST]; PMID 12960175, 29087512
